Organism: Mus musculus
Source: miRecords validated targets

Validated targets (1):
- Fmr1 (fragile X messenger ribonucleoprotein 1): PMID 16239240

microRNA: hsa-miR-30a*
